Organism: Rattus norvegicus
Source: Alliance of Genome Resources disease annotations
Evidence codes: IEA electronic annotation

Associated genes (1):
- Plekhg5 (pleckstrin homology and RhoGEF domain containing G5): implicated via orthology, IEA based on PLEKHG5 (Hsa)

Disease: Charcot-Marie-Tooth disease recessive intermediate C
A Charcot-Marie-Tooth disease intermediate type that has material basis in homozygous or compound heterozygous mutation in the PLEKHG5 gene on chromosome 1p36.
Identifier: DOID:0110198
Synonyms: autosomal recessive intermediate Charcot-Marie-Tooth disease type C; CHARCOT-MARIE-TOOTH NEUROPATHY, RECESSIVE INTERMEDIATE C; CMTRIC; RI-CMTC; RI-CMT type C
Parent terms: is a Charcot-Marie-Tooth disease intermediate type; is a autosomal recessive disease
